Gene list: protein transport (GO:0015031)
Species: Caenorhabditis elegans
Database: WormEnrichr library GO Biological Process AutoRIF Predicted zscore
Set type: genes predicted for the term from their co-expression with genes already linked to it

Genes (200):
exc-5 pde-4 abts-3 frm-8 unc-115 mig-39 nhr-20 shl-1 cutl-26 daf-19 tpa-1 ast-1 seb-3 marc-5 cah-2 nhr-4 gid-2 F28E10.1 twk-17 Y64G10A.7 nhr-1 cab-1 unc-9 mapk-15 lin-2
amt-3 ser-3 Y43F8C.3 H10D18.1 gfrl-1 clh-2 nhr-88 dop-2 unc-14 syx-2 arcp-1 rgs-1 exc-7 camt-1 olrn-1 pitp-1 unc-79 vhp-1 unc-2 klc-2 lin-59 Y9C2UA.1 dgk-3 kvs-2 F37A4.6
unc-51 jun-1 pdfr-1 ckr-2 F21C10.3 F32B5.7 rig-1 rga-6 cest-19 W03G11.4 C29H12.6 shw-1 mgl-3 lim-4 nca-2 gpr-158 T13H5.1 H10E21.5 hif-1 zag-1 jip-1 nhr-45 kcnl-3 nhr-6 ilcr-1
rpi-2 mfsd-6 daf-5 dop-5 miz-1 Y54G2A.26 rpm-1 nhx-4 toe-4 unc-18 che-3 mdl-1 madd-4 unc-16 F26F12.3 zfp-1 T04C9.1 atgp-1 trk-1 rig-3 qui-1 inpp-1 che-2 ZC443.4 dip-2
syg-1 bam-2 tmem-132 sipa-1 kcnl-1 Y102A11A.9 unc-10 unc-36 bug-1 jnk-1 gpa-7 unc-94 shk-1 exp-2 plx-2 R13H7.2 T12A7.2 pef-1 dmsr-8 ptp-3 coel-1 C26D10.6 F10E7.9 sol-1 cmk-1
sma-9 F57C7.4 ida-1 glc-3 hda-4 apt-9 B0198.3 ckk-1 rbf-1 F53C3.5 dep-1 nlr-1 plc-1 F25F8.1 aex-3 gpcp-1 unc-86 ncx-4 mpz-1 grk-1 bbs-8 unc-108 cpna-5 lgc-4 sre-23
K09F5.6 nrx-1 rgs-6 M02E1.1 unc-53 klp-4 K05F1.6 F28C1.3 che-12 cka-2 ptp-1 T28D6.4 pde-3 ZK1307.7 R05G6.10 fmil-1 F20D6.8 ZC581.9 ndrr-2 dgk-5 znf-474 fbxa-24 lin-14 ptl-1 K02A6.3
unc-49 R04E5.8 unc-103 gcy-8 ZC443.3 unc-13 unc-80 pmk-3 unc-73 unc-43 tyra-3 unc-41 Y73F8A.5 tbc-8 lgc-39 tbc-18 M03C11.1 daf-4 frm-3 syd-1 DH11.5 zfh-2 kin-29 pde-1 slo-1
